# Leukemia, Myelomonocytic, Chronic

Organism: Homo sapiens
Source: DisGeNET, all sources
Class: Neoplastic Process

Score 0.3 or more (6):
- KDM6A (lysine demethylase 6A)
- TET2 (tet methylcytosine dioxygenase 2)
- ETV6 (ETS variant transcription factor 6)
- DNMT3A (DNA methyltransferase 3 alpha)
- PDGFRB (platelet derived growth factor receptor beta)
- EZH2 (enhancer of zeste 2 polycomb repressive complex 2 subunit)

Score 0.1 to 0.3 (5):
SRSF2, ASXL1, KIT, BCR, JAK2

Score below 0.1, mostly text-mined (147):
RUNX1 SETBP1 ABL1 CD34 KRAS CBL CSF2 FLT3 HIP1 KMT2A NRAS FANCB SF3B1 PARP1 HRAS IL3RA U2AF1 CSF3R FCGR3A FCGR3B GATA2 IL3 IL10 MEFV MYC
NPM1 NUP98 MAP2K7 RET TNF TP53 BAP1 CNTNAP1 RABEP1 CEP43 FIP1L1 GFM1 ACHE ANPEP APEX1 BIRC5 ARG1 BCHE BLVRB BRAF CD6 CD14 CD68 CDKN1A CDKN2A
CCR7 COL11A2 CREBBP CSF1 CTLA4 CYBB EGR2 EIF4E EPHB2 EPO ERCC1 MECOM F3 FGFR1 FLT3LG FRA16B FUT4 GP1BA GRB2 CXCL1 HTT HOXA9 AGFG2 HTR1B ID1
IFI27 IGF2 IL1B IL4 IL18 ITGAM JUN LYZ KITLG MTTP MYB MYH10 NBN NELL2 NF1 PEBP1 PAFAH1B1 PRKN PDE4A PDGFRA MAPK1 PSMB6 PSMD9 PTPN11 PTPRC
RARS1 OPN1LW ROS1 SCT SOAT1 PPP1R11 THPO THY1 VEGFA YY1 YWHAE MOGS ELL SMC1A NRP2 IL32 ZNRD2 DCTN6 KAT7 KDM6B DLL1 CD274 TMED7 DDX41 TRIM33
BCL11A ETNK1 PAG1 PCBP4 XYLT2 MUL1 PDCD1LG2 CBLL2 MLKL TET3 PRR14L TICAM2 MIR142 MIR150 MIR223 MIR424 RGPD2 TMED7-TICAM2 LINC01152 LOC102724594 H3P23 H3P10

UMLS: C0023480
